GO term: cortical endoplasmic reticulum
Species: Candida parapsilosis CDC317
Database: Gene Ontology annotations
Description: A cortical network of highly dynamic tubules that are juxtaposed to the plasma membrane and undergo ring closure and tubule-branching movements.
Identifier: GO:0032541
Synonyms: cortical ER
Parent terms: is a endoplasmic reticulum tubular network; part of cell cortex
Child terms with annotated genes: cortical endoplasmic reticulum lumen (1)
Aspect: cellular component
Evidence codes: IEA electronic annotation

Genes annotated directly: located in, IEA (7):
ERG11 ARE2 CPAR2_107070 CPAR2_805730 CHO2 LRO1 OLE1

Further genes annotated to more specific terms (1):
KAR2
